microRNA set: Ctla4
Species: Mus musculus
Database: miEAA, miRTarBase mature

microRNAs (1):
mmu-miR-210-3p
